# titin binding

Organism: Homo sapiens
Source: Harmonizome dataset GO Molecular Function Annotations
Set type: molecular function
Association: gene-molecular function associations from curated gene annotations
Measurement: association by literature curation

Interacting selectively and non-covalently with titin, any of a family of giant proteins found in striated and smooth muscle. In striated muscle, single titin molecules span half the sarcomere, with their N- and C-termini in the Z-disc and M-line, respectively. (Gene Ontology, GO_0031432)

Genes (11):
ANKRD2 TRIM63 TCAP OBSCN ANKRD1 MYBPC3 CAMK2D ANKRD23 CAPN3 MYBPC1 ACTN2

Link: http://amigo.geneontology.org/amigo/term/GO:0031432
